# MP_PROLONGED_CORRECTED_QT_INTERVAL

Organism: Mus musculus
Source: MSigDB 2026.2.Mm, Mammalian Phenotype Ontology

increase in the length of time between the onset of the QRS complex (earliest ventricular depolarization) to the end of the T wave (latest ventricular repolarization) corrected for heart rate

Members (12):
- Slc18a2 (solute carrier family 18 (vesicular monoamine), member 2)
- Lmod2 (leiomodin 2 (cardiac))
- Kcnq1 (potassium voltage-gated channel, subfamily Q, member 1)
- Tnf (tumor necrosis factor)
- Scn5a (sodium channel, voltage-gated, type V, alpha)
- Kcne3 (potassium voltage-gated channel, Isk-related subfamily, gene 3)
- Calm1 (calmodulin 1)
- Xirp2 (xin actin-binding repeat containing 2)
- Rbm20 (RNA binding motif protein 20)
- Cacna1c (calcium channel, voltage-dependent, L type, alpha 1C subunit)
- Mecp2 (methyl CpG binding protein 2)
- Fam13b (family with sequence similarity 13, member B)

Exact source: MP:0031717
